# MP:0009131 decreased white fat cell number

Organism: Mus musculus
Source: Enrichr library MGI Mammalian Phenotype 2017
Set type: genes associated with a phenotype

Genes (10):
- Ksr1 (kinase suppressor of ras 1)
- Ptpn11 (protein tyrosine phosphatase, non-receptor type 11)
- Phf2 (PHD finger protein 2)
- Fgl1 (fibrinogen-like protein 1)
- Arhgef11 (Rho guanine nucleotide exchange factor 11)
- Bscl2 (BSCL2 lipid droplet biogenesis associated, seipin)
- Lep (leptin)
- Cspg4 (chondroitin sulfate proteoglycan 4)
- Pcna (proliferating cell nuclear antigen)
- Agpat2 (1-acylglycerol-3-phosphate O-acyltransferase 2)
